# MP:0011409 increased renal glomerulus basement membrane thickness

Organism: Mus musculus
Source: Enrichr library MGI Mammalian Phenotype 2017
Set type: genes associated with a phenotype

Genes (17):
a Col4a3 Col4a4 Crim1 Ddr1 E2f2 Fas Gdnf Grm1 INS Itga3 Lep Lmx1b Mtss1 Pkn1 Rrm2b Wt1
